# abnormal hair medulla

Organism: Mus musculus (genes given as human orthologs)
Source: Harmonizome dataset MPO Gene-Phenotype Associations
Set type: phenotype
Association: gene-phenotype associations from phenotyping studies of knockout mice
Measurement: association by various assays depending on phenotype

anomalies of hair medullary cell formation and arrangement of the innermost core of the hair shaft (Mammalian Phenotype Ontology, MP_0003812)

Genes (11):
C8orf44-SGK3, EGFR, FOXQ1, KRT17, KRT75, LIPH, PKP3, PRSS8, SOAT1, TGFA, ZDHHC21

Link: http://www.informatics.jax.org/searches/Phat.cgi?id=MP:0003812
